Organism: Candida dubliniensis CD36
Source: Gene Ontology annotations
Aspect: cellular component
Evidence codes: IEA electronic annotation

Genes annotated directly (1):
- ARC18 (Arc18p): located in, IEA

Further genes annotated to more specific terms (25):
- ACT1 (actin)
- BMH1 (14-3-3 family protein)
- BNI1 (formin)
- CD36_06270 (uncharacterized protein)
- CDC10 (septin)
- CDC12 (septin)
- CDC14 (phosphoprotein phosphatase)
- CDC3 (septin)
- CDC42 (Rho family GTPase)
- CNA1
- COF1 (cofilin)
- CRN1 (Crn1p)
- CST20 (mitogen-activated protein kinase kinase kinase kinase)
- DBF2 (serine/threonine-protein kinase)
- GSC1 (1,3-beta-glucan synthase)
- HOF1 (formin-binding protein)
- IQG1 (Iqg1p)
- MLC1 (Mlc1p)
- MYO1 (myosin 1)
- RGD1 (Rgd1p)
- RVS167 (amphiphysin)
- SAC6 (fimbrin)
- SEC8 (exocyst subunit)
- TPD3 (protein phosphatase 2A structural subunit)
- TPM2 (tropomyosin)

GO term: actomyosin contractile ring
A cytoskeletal structure composed of actin filaments and myosin that forms beneath the plasma membrane of many cells, including animal cells and yeast cells, in a plane perpendicular to the axis of the spindle, i.e. the cell division plane. In animal cells, the contractile ring is located at the cleavage furrow. In budding fungal cells, e.g. mitotic S. cerevisiae cells, the contractile ring forms at the mother-bud neck before mitosis.
Identifier: GO:0005826
Synonyms: CAR; contractile actomyosin ring
Parent terms: is a contractile ring; part of cortical actin cytoskeleton; part of cell division site
Child terms with annotated genes: mitotic actomyosin contractile ring (25)
